Organism: Bos taurus
Source: Gene Ontology annotations
Aspect: biological process
Evidence codes: IEA electronic annotation

Genes annotated directly (1):
- PROX1 (prospero homeobox 1): involved in, IEA

GO term: ventricular cardiac myofibril assembly
The process whose specific outcome is the progression of the ventricular cardiac myofibril over time, from its formation to the mature structure. A cardiac myofibril is a myofibril specific to cardiac muscle cells.
Identifier: GO:0055005
Synonyms: ventricular heart myofibril development
Parent terms: is a cardiac myofibril assembly; part of ventricular cardiac muscle cell development
